# TRAIL signaling

Organism: Homo sapiens
Source: Harmonizome dataset Reactome Pathways 2024
Set type: pathway
Association: protein-pathway associations from curated pathways
Measurement: association by literature curation

Genes (8):
CASP8, TNFRSF10D, TNFSF10, CASP10, TNFRSF10A, FADD, TNFRSF10B, CFLAR

Link: https://reactome.org/PathwayBrowser/#/R-HSA-75158
